Organism: Homo sapiens
Source: Alliance of Genome Resources disease annotations
Evidence codes: IAGP association of genotype and phenotype; IEA electronic annotation

Associated genes (4):
- EGR2 (early growth response 2): implicated, IAGP
- PMP22 (peripheral myelin protein 22): implicated via orthology, IEA based on Pmp22 (Mmu) | implicated, IAGP
- PRX (periaxin): implicated, IAGP
- MPZ (myelin protein zero): implicated via orthology, IEA based on Mpz (Mmu) | implicated, IAGP

Disease: Charcot-Marie-Tooth disease type 3
A Charcot-Marie-Tooth disease that is characterized by motor and sensory peripheral neuropathies caused by demyelination.
Identifier: DOID:0050540
Synonyms: CMT3; Dejerine Sottas disease; Dejerine-Sottas hypertrophic neuropathy; Dejerine Sottas neuropathy; Dejerine-Sottas neuropathy, autosomal dominant; Dejerine Sottas syndrome
Parent terms: is a autosomal dominant disease; is a autosomal recessive disease; is a Charcot-Marie-Tooth disease
